Dnajc3
Mus musculus, miEAA, NPInter mature

microRNAs (11):
- mmu-miR-26a-5p
- mmu-miR-3470b
- mmu-miR-140-3p
- mmu-miR-105
- mmu-miR-302b-3p
- mmu-miR-421-3p
- mmu-miR-302c-3p
- mmu-miR-26b-3p
- mmu-miR-10a-3p
- mmu-miR-677-5p
- mmu-miR-1929-5p
